multinucleated neurons, anhydramnios, renal dysplasia, cerebellar hypoplasia and hydranencephaly
Xenopus laevis, Alliance of Genome Resources disease annotations

A syndrome that is characterized by severe hydranencephaly with almost complete absence of the cerebral hemispheres, which are replaced by fluid, relative preservation of the posterior fossa structures, and renal dysplasia or agenesis and has material basis in autosomal recessive homozygous mutation in the CEP55 gene on chromosome 10q23.

Identifier: DOID:0080327
Synonyms: hydranencephaly with renal aplasia-dysplasia; MARCH; MULTINUCLEATED NEURONS-ANHYDRAMNIOS-RENAL DYSPLASIA-CEREBELLAR HYPOPLASIA-HYDRANENCEPHALY SYNDROME
Parent terms: is a autosomal recessive disease; is a syndrome; is a hydranencephaly; is a kidney disease
Evidence codes: IEA electronic annotation

Associated genes (1):
- cep55.L (centrosomal protein 55kDa L homeolog): implicated via orthology, IEA based on CEP55 (Hsa)
